Organism: Pseudomonas aeruginosa PAO1
Source: Gene Ontology annotations
Aspect: biological process
Evidence codes: IEA electronic annotation

Genes annotated directly (2):
- dctA (C4-dicarboxylate transport protein): involved in, IEA
- PA0119 (C4-dicarboxylate transporter DctA): involved in, IEA

GO term: malate transmembrane transport
A process in which a malate ion is transported across a membrane.
Identifier: GO:0071423
Synonyms: malate membrane transport; transmembrane malate transport
Parent terms: is a malate transport; is a carboxylic acid transmembrane transport
